Set: focal adhesion assembly
Species: Homo sapiens
Database: Harmonizome dataset GO Biological Process Annotations 2023
Description: The aggregation and bonding together of a set of components to form a focal adhesion, a complex of intracellular signaling and structural proteins that provides a structural link between the internal actin cytoskeleton and the ECM, and also function as a locus of signal transduction activity. (Gene Ontology, GO_0048041)
Link: http://amigo.geneontology.org/amigo/term/GO_0048041
Set type: biological process
Association: gene-biological process associations from curated gene annotations
Measurement: association by literature curation

Genes (22):
RCC2 THSD1 CTTN TESK2 FERMT2 ACTN3 SRC ACTN1 PIP5K1A ARHGEF7 DYNLL1 PTPRK ACTN2 THY1 WHAMM TRIP6 TAOK2 SORBS1 BCR RHOD CDH11 PEAK1
